positive regulation of cardiac epithelial to mesenchymal transition (GO:0062043)
Mus musculus, miEAA, GO Annotations indirect mature

microRNAs (32):
mmu-miR-1192 mmu-miR-124-3p mmu-miR-139-5p mmu-miR-141-3p mmu-miR-145a-5p mmu-miR-146a-3p mmu-miR-146a-5p mmu-miR-146b-5p mmu-miR-16-5p mmu-miR-181a-5p mmu-miR-1903 mmu-miR-199a-5p mmu-miR-199b-3p mmu-miR-200a-3p mmu-miR-207 mmu-miR-2136 mmu-miR-23a-3p mmu-miR-23b-3p mmu-miR-31-5p mmu-miR-335-3p mmu-miR-340-5p mmu-miR-34a-3p mmu-miR-34a-5p mmu-miR-34b-5p mmu-miR-34c-5p
mmu-miR-362-5p mmu-miR-380-3p mmu-miR-466d-5p mmu-miR-466i-5p mmu-miR-466k mmu-miR-466l-5p mmu-miR-495-3p
